# cholinergic neuron

Organism: Caenorhabditis elegans
Source: WormBase anatomy annotations
Further genes annotated only to more specific terms: 4960

neuron that uses vesicular acetylcholine as a neurotransmitter.

Genes expressed here (53):
- lev-9 (Protein lev-9): WBPaper00035247
- unc-3 (Transcription factor unc-3): WBPaper00046563; WBPaper00051134
- madd-4 (Protein madd-4): WBPaper00040335; WBPaper00061622
- ZC155.2 (Histone H2A/H2B/H3 domain-containing protein): partial, WBPaper00031532
- sphk-1 (Sphingosine kinase 1): WBPaper00041106
- tcab-1 (WD_REPEATS_REGION domain-containing protein): WBPaper00051235
- vav-1 (Protein vav;Protein vav-1): partial, WBPaper00046036
- fmi-1 (Cadherin EGF LAG seven-pass G-type receptor fmi-1): WBPaper00041941
- gbb-1 (G-protein coupled receptors family 3 profile domain-containing protein;Gamma-aminobutyric acid type B receptor subunit 1): WBPaper00032008
- srsx-28 (G-protein coupled receptors family 1 profile domain-containing protein): partial, WBPaper00053510
- acc-1 (Acetylcholine-gated chloride channel subunit acc-1;Ligand-gated ion channel 50): partial, WBPaper00049020
- ZK673.11 (Protein aurora borealis): WBPaper00059333
- lgc-35 (Gamma-aminobutyric acid receptor subunit beta): WBPaper00046442
- eel-1 (HECT-type E3 ubiquitin transferase): WBPaper00026667; WBPaper00051148
- eat-6 (Sodium/potassium-transporting ATPase subunit alpha): WBPaper00036216
- hic-1 (Lens fiber membrane intrinsic protein): WBPaper00055660
- ccch-1 (C3H1-type domain-containing protein): WBPaper00038444
- nlg-1 (Carboxylesterase type B domain-containing protein;Neuroligin-1): WBPaper00041363
- flp-18 (SVPGVLRF-amide 3): WBPaper00042376
- acc-4 (Acetylcholine-gated ion channel acc-4;Ligand-Gated ion Channel): WBPaper00049020
- casy-1 (Calsyntenin C-terminal domain-containing protein;Secreted calsyntenin-1): WBPaper00053832
- rsbp-1 (Abi_C domain-containing protein): WBPaper00041132
- dop-1 (Dopamine receptor 1): WBPaper00041132
- ncs-2 (Neuronal calcium sensor 2): WBPaper00051225
- unc-41 (Putative stoned B-like protein): WBPaper00041308
- nrx-1 (Neurexin-3-beta): WBPaper00054922
- unc-16 (JNK-interacting protein): WBPaper00045350
- ckr-2 (G-protein coupled receptors family 1 profile domain-containing protein): WBPaper00039875
- pcdr-1 (Melatonin receptor pdcr-1): WBPaper00056127
- lgc-46 (putative ligand-gated ion channel 46): WBPaper00050365
- zig-10 (Ig-like domain-containing protein): WBPaper00049101
- rig-3 (Neuronal immunoglobulin domain-containing protein rig-3): WBPaper00039868
- aipr-1 (AIP/AIPL N-terminal FKBP-type PPIase domain-containing protein): WBPaper00053330
- calm-1 (EF-hand domain-containing protein): WBPaper00041824
- pkc-1 (Protein kinase C;Protein kinase C-like 1B): WBPaper00028820
- gar-3 (Muscarinic acetylcholine receptor gar-3): WBPaper00044110
- cho-1 (High-affinity choline transporter 1): WBPaper00027671; WBPaper00030822
- unc-80 (Protein unc-80): WBPaper00031000
- dbl-1 (Protein dbl-1): WBPaper00045472
- ric-7 (CRAL-TRIO domain-containing protein;DUF1336 domain-containing protein;uncharacterized protein): WBPaper00040694
- ckr-1 (G-protein coupled receptors family 1 profile domain-containing protein): WBPaper00062141
- grk-2 (G protein-coupled receptor kinase 2): WBPaper00053144
- unc-17 (Vesicular acetylcholine transporter unc-17): WBPaper00046027
- dop-3 (Dopamine receptor 3): WBPaper00044686
- skn-1 (BZIP domain-containing protein;Protein skinhead-1): WBPaper00044743
- mbl-1 (Muscleblind-like protein): WBPaper00057064
- hpo-30 (Clc-like protein): WBPaper00054789
- snt-3 (C2 domain-containing protein): WBPaper00061027
- sup-1 (Protein SUP-1): WBPaper00041593
- mec-15 (F-box/WD repeat-containing protein mec-15): WBPaper00042163
- ina-1 (Integrin alpha ina-1): WBPaper00057276 | partial, WBPaper00057276
- oig-4 (Immunoglobulin domain-containing protein oig-4): WBPaper00038066
- gar-2 (G-protein coupled receptors family 1 profile domain-containing protein;Muscarinic acetylcholine receptor gar-2): partial, WBPaper00032008

Genes expressed here: WBPaper00026667 (7):
apa-2 did-2 glb-10 nab-1 pacs-1 tap-1 wwp-1

Genes expressed here: WBPaper00040449 (7):
- acr-21 (AcetylCholine Receptor)
- lgc-55 (Ligand-Gated ion Channel)
- tmc-1 (Transmembrane channel-like protein 1)
- twk-13 (Potassium channel domain-containing protein)
- twk-40 (Potassium channel domain-containing protein)
- twk-43 (Potassium channel domain-containing protein)
- twk-7 (TWiK family of potassium channels protein 7)

Identifier: WBbt:0006840
Parent terms: is a neuron
Child terms with annotated genes: M2 neuron (513); MC neuron (552); M5 neuron (266); M4 neuron (245); M1 neuron (281); DB neuron (1016); DA neuron (2355); VC neuron (1099); AS neuron (785); VB neuron (1085); VA neuron (2382); SMD (526); SMB (547); SIB (676); SIA (590); SAB (1182); SAA (249); HSN (438); SDQ (319); ALN (551); PLN (270); PCB (7); PCC (2); SPC (13)
